Organism: Homo sapiens
Source: TFLink, small- and large-scale evidence (part 5 of 5)

Targets, continued:
KEAP1, TGFB3, CEP131, RPN1, NPIPB4, EPS15L1, TRIM64B, SREK1, CRPPA, SOCS4, BLID, FUT1, SH3BP4, DNAH9, RD3, ACKR1, KCNJ3, CCDC40, RETREG3, FGF16, FN1, PLA2G6, HMHB1, PQBP1, NDUFA7,
PPP2R3B, CCDC6, C19orf18, NSUN4, STARD3NL, ADRA1A, AMPD2, SPATA16, SEC24A, SSH1, CANT1, ADAM30, TRABD2A, MAPK3, PPP2R2A, TNFAIP8, CD3G, DZANK1, TTI2, UBAC2, HEATR5A, SMIM7, WNT3, ADAMTS3, TIMELESS,
BATF2, ZNF778, RAD51B, CSDE1, GH1, FBXL18, DOK5, PMVK, ZNF287, PRKCQ, BRMS1L, DENND1C, ATG2B, KRABD2, PKNOX2, C20orf203, TRPV2, TMEM94, TVP23B, AFG2A, LRP8, PEX2, SNCA, SERBP1, GPT2,
LIAT1, C1S, ATP1A4, C18orf21, PDIA5, PTBP1, FAM107B, ERF, ERCC6, ZSCAN32, ANKRD40CL, DECR1, VAX1, EDC3, GLG1, SYBU, ODAD1, PRPF40B, HHLA2, AK6, C1orf54, SQLE, TMEM229A, LAMB2, DNAJC1,
IL17B, PLXNA4, KCTD16, PIP4P2, ZNF275, GUSB, ZNF8, PAX6, NIBAN3, TOM1L2, ACAN, MAML3, ALDH3A2, TWIST2, PARP16, TTLL7, CYYR1, KIAA1328, TBCC, CASP10, DENND1B, ITGA11, BTD, PDE10A, MIA-RAB4B,
KLRC2, ADPRS, LTV1, BGLAP, PDGFRB, UBXN8, MITF, SCAF8, CD4, FRMD8, ATP2C1, BANF2, SIVA1, KLF10, LRRIQ1, MUC2, UBE2I, SLC35D3, UBE2F, LRRC38, AP1M2, MAP3K7, TMPRSS11F, ARL16, RASL11B,
ZNF860, TFG, EPB41L4B, FOXP1, STEAP1, SPEG, UGT1A7, RSPO2, CEBPA, HOPX, EQTN, MAF1, VBP1, SH2D2A, TFIP11, CCT4, SLC7A10, ARHGDIG, AWAT2, TEX264, CCDC167, PCSK1, CTNNB1, DCAF17, LILRA2,
GLCE, LSP1, PRCC, UNC119B, NHSL2, LEMD2, PHF5A, EDN1, C11orf68, SYN2, S100A12, NEO1, OLFM2, PCP4, MTOR, UNC5C, STIL, SHOX2, SYNPR, FAM193A, EIF6, STPG3, STX6, TBL3, ATXN2L,
EAF2, ITIH5, TCF12, TMEM217, PTGES3, STRBP, NUDT17, THAP7, ANKRD20A1, OMG, CDH9, TMEM151B, EPHA10, CCDC159, MRGPRD, CCNK, GFRA3, HAUS7, ZNF775, MAP7, RHBDL2, RFWD3, ZNF280C, ERCC6L2, H6PD,
ANKRD13C, WIPF1, SLC71A3P, GMPPB, MYRF, PPP1R3C, DCTN1, COX18, KCNQ3, SOCS7, PA2G4, APBB2, ATP5F1E, CDKN1A, TRMT11, NKIRAS1, DOCK2, NOS1, SLURP1, SMIM10L2B, JPH3, PRADC1, SULT4A1, LGI1, FAM237A,
ZNF185, PRRT1B, VASH1, ZCCHC4, DYRK2, THSD7B, C8orf34, ASGR1, ZNF823, RNFT2, DPPA5, TRBV5-5, GPRIN2, MON2, SPSB1, CDCA2, APOBEC3D, MARCHF7, ZNF525, TXNRD1, PIGG, LILRA6, MVD, C3orf36, PNRC2,
NR1I3, SCN2A, WWP2, CETN3, RPS15, ONECUT2, ADGRA1, YTHDC2, BTG1, ZNF586, CIMIP2C, CCDC144A, HOXD11, LINS1, CLDN11, CBX4, RHOV, PIGB, SYVN1, SLC29A2, DCK, LDLR, RALGPS1, SFRP5, FAM131A,
DDIT4L, UBE2L6, TMEM151A, DLG4, RIOK3, DUSP18, TSPAN3, CCNY, WRNIP1, ERBB4, BAP18, TTLL10, LAMTOR2, ARHGAP44, ATP8A2, UNC45B, ACTR5, KNSTRN, MLF1, ZNF76, LRRC7, ZACN, MAD1L1, DBN1, PURG,
GPBP1L1, SYNJ2BP-COX16, OTOP1, LGALS12, ATG9B, DMKN, TEX13C, NGF, TRAV41, CLVS2, FAH, CHCHD4, C17orf75, RPL36AL, ADRA2B, NDUFV3, STX1B, OR4N2, DRC7, ASDURF, SCAI, PGBD3, PARVB, GOLM1, CAPN11,
SGTB, TRIM31, TBC1D8, PCDHGA1, CEP295NL, HOXA13, SYDE2, ZC3H11D, NEK8, NLRC3, TMEM198, LCE3D, SRPRB, TGS1, NPC1, ACP7, LAMB3, GNB5, CA12, NXPE3, LSM4, SLIRP-OT1, XRN2, LILRA4, ANKRD11,
VARS2, EEPD1, MFF, TMEM107, FBXO9, LACTB, HDAC3, SIGIRR, RNF130, DDX28, ZNF723, TRPM6, ABHD3, IFI44L, GTF3A, RORA, PAM16, OTX2, COBLL1, GRB14, IL1B, ARHGAP6, ST20, ZP3, STAMBPL1,
AHCY, SCRN2, OPHN1, RALGAPB, SELENOT, OFCC1, ZNF266, SLC49A3, SPTSSA, PIK3R1, ZMYM6, ELAC2, MTPN, ZFAND4, ALPL, CCNL1, NEDD8-MDP1, SMIM15, NTPCR, TMF1, ENTPD8, ACTA2, FBXO39, H3-3A, TMA7,
DBX2, PAGE5, SPNS3, CRYBA1, MXI1, MCM2, CLUL1, IL17RC, LRRC3, AK1, PIWIL3, CASQ1, ABCD4, ADAMTS16, KIF2B, SATB2, SLC4A8, DEDD, LAMA3, KRTAP1-3, FAM13C, SSUH2, LTBR, DRICH1, RIBC1,
HERPUD2, H1-8, PHF6, TAC3, SEC14L3, PCBP4, IGHJ6, PI4KA, TRAF6, CALML5, LAMA2, GGA1, ZNF524, WDR87, CD19, ZFAND2A, ABRA, TMEM53, SRBD1, TMEM62, EGFL8, DNAH8, PGRMC1, IGLL5, GNPDA1,
FAM120A2P, CNTNAP3, HRH1, RCAN3, MYB, EIF4E1B, RRAGB, EFNB2, AIDA, SCML1, CDC25A, CHID1, SPATA12, MAPK15, MOB3C, PLK1, CA7, ADCYAP1R1, HSPA8, CLN8, ZNF660, PRPSAP1, ZNF30, FHIP2A, TEP1,
MICU2, ZNF596, DKFZp434P228, KNL1, CPLX2, FAM8A1, SLC13A2, PEX39, SCRT2, PDPR, ZNF44, AMH, KIF13A, SH3GL3, MRPL51, CXorf38, RRN3, NEURL3, POLB, CLIC1, GTF3C6, IL17RE, SAMTOR, FYN, EME2,
TSTD1, KRT16, P2RX7, SACK1G, ZNF771, PDK3, KRTAP5-11, CDCA8, HOXD13, MZT2B, PBK, CD68, LPIN1, SV2A, LOC100505841, SELENOF, GUK1, TOP3B, RBPJ, METTL8, AGR3, RPA2, KCTD19, CUEDC2, MPIG6B,
DBF4, PPP1R12C, ARL5C, IFT88, TCFL5, COX6A2, NPM1, NRXN3, ATL2, SLC12A2, RGP1, COL14A1, PABIR1, PHLDB3, OSGEPL1, CRACR2A, H2AX, LGALS8, SUGT1, UBE3C, ACBD4, RUNDC3B, MIPEP, RIT1, KLHL9,
ADAMTS5, ZSCAN9, SUMO3, P2RY1, CCN1, RLN2, DMAC2, DHX57, PKNOX1, POLR3D, CAMK4, MANSC1, SHISA5, CNBD1, BLNK, ACTG2, AGPAT1, ACOT11, STAB1, LYRM7, ZNF687, AASS, KCTD1, GJD2, ZNF497,
EXOSC7, ATP5MK, BICD1, GDAP1, CHST13, MGAT4A, SMIM31, SCLT1, HAUS5, THY1, RFLNB, MIA3, GPC3, TTPA, KLRK1, ZNF519, PLPPR5, MRC2, INHBE, MYPN, LETM1, DEMA1, TDRD15, ASNSD1, PRDX2,
ALAD, SLC35F2, TPD52L1, PACRGL, CENPL, RAB40C, IRAK4, LYPD5, IFT74, NAA16, SERHL2, GAS7, DYNC1H1, CCDC142, SLC12A5, RPS23, SLC17A1, SUMO1, MIDN, SLC2A4RG, ABTB2, PHF14, ARX, CCDC81, AVPR1B,
MEIS2, UBE3A, HBQ1, HTATSF1, CHD8, PELP1, WFS1, GKAP1, C2orf68, CAPS2, SPATA9, MYL3, PLA2G4B, PSEN2, SLC18B1, NPRL2, MBD5, KRT17, STAT4, PDAP1, CYB5R3, SAMD4A, CYB5R5, APOL2, DHDDS,
ANKRD27, SFXN4, MAX, UMAD1, NFKBIA, PIGT, TOR1A, BAG1, CIC, SLC66A1, MAPRE2, AMD1, ZNF483, MAFK, EFNA2, MED21, PGA5, SIRAL1, SP140, DYDC2, SLC16A6, PI4KB, CFAP61, HOATZ, TMEM177,
WDR12, TRAPPC13, PDCD10, CCDC192, CCL13, ANKRD12, CPNE3, TREML2, B4GALNT3, TYW1B, DLEU7, SYTL3, NDUFB9, DEDD2, TREX2, C1QTNF9, LCA5L, FDXACB1, LAMB1, C3orf70, FBXL5, SAG, HLA-DOB, ALG10, SLC35A2,
RNF141, VAT1L, LHFPL6, ST6GAL2, ZIM3, TEX101, QRSL1, RBBP6, KDM4A, CDH2, FAM216A, VANGL2, TEX53, SMIM29, C4orf51, NFIC, CENPQ, TTC22, SMIM10L2A, TTC23L, GAREM1, PTPN1, ANKRD20A2P, SMO, PLIN3,
SLC10A7, ZNF492, CLEC4E, PRRG1, ZNF780B, THBS2, CCDC88C, IGHJ5, PPRC1, LMAN1, CCN5, HNRNPM, CPED1, HSD17B1, GDF7, BANK1, LYPD3, ZNF766, RCSD1, DNAJC5, MCM6, TFEC, ADGRL3, PLXDC2, COL1A1,
TEX26, PRSS46P, PISD, RPL36, LOC102724159, ENAH, ENY2, CTNNA1, ACADSB, TAF3, GARIN5A, FAM217A, IFRD2, DKK2, ARMC9, DAND5, RASGRF1, ENPP6, GBA1, OSBPL5, HES1, GAL3ST3, HIGD1B, NEIL1, SPA17,
NOP56, HS3ST2, OTUD4, ATP6V0B, AKAP11, ZNF83, FBH1, CRISPLD2, TRIM66, ZNF680, VPS37B, PRKACB, YIPF4, SPSB3, OSBPL7, SPRY2, DTX3L, IPMK, CLIP4, LRRK1, C1orf35, TMEM105, DLG2, RND2, RUNX1,
RNF121, POLD2, LILRB3, NEURL4, CXXC4, KCTD14, TRABD2B, PSME3IP1, SDHD, DDHD2, EHHADH, TBATA, DR1, TTR, ZFP92, CACNA1F, TRAV38-1, CHSY3, FBLIM1, ERI2, ITGB1, PHF21B, DVL2, LNP1, MOV10L1,
COPS8, COQ9, ALG8, DOT1L, BEST3, PRSS56, ATP2B4, ZKSCAN7, BARX1, CACNA2D3, TRBV13, TSACC, INTS6, SPMIP3, DPH2, KDELR3, RTN4RL1, PUS7L, ZDHHC2, CYB5R2, MCM3, DNAH7, SHTN1, HAPLN3, ETNK1,
GALR1, SLC35D1, GADD45G, PRAM1, CRYBG3, MTO1, MTCP1, NOL7, VSIG10L, ZNF229, ERCC8, AR, PXMP2, C4orf54, LDHA, ZNF669, KCTD12, APOBEC3G, CNOT6L, ANXA9, TNFRSF11B, NPTN, TSHZ3, ZP1, C1QTNF5,
VGLL1, PRKRA, UNC93A, GRK7, NECAB1, MT1A, RAB6D, STMN1, A4GALT, MISP, LMNB1, CRELD2, CCIN, ADAM22, TENM2, ZNF844, ZNF2, PHYHIPL, NAMPT, FLRT3, RPP21, MACO1, ZNF18, RANBP3, UBALD2,
RIMKLA, TIMP1, CDH1, DLD, CLUH, EFHC2, SLC25A40, BAG6, PVRIG, EPB41L5, MRPS10, PSMC6, NEUROD1, ALDH1B1, AMDHD1, FANK1, UBE2D3, RXFP1, ATP2A2, CCT7, TMBIM4, ANAPC1, DDAH2, CD44, SKIDA1,
TAPT1, SAA2, C1orf185, UCN2, CNNM4, SYCP2, APCS, OGT, IL2RG, SLC9B1, SMURF2, ZC3H6, C11orf96, SIKE1, CYP4F2, FARS2, FREM3, MGAT4B, LY6L, TMEM63A, PAK6, ARHGEF33, ZNF273, SIGLECL1, COPS4,
PLCB3, SH2D1A, TAF7, NRP2, INCA1, GLB1L2, PDLIM3, GMFG, CLDN7, MPRIP, TNFRSF17, TRAV3, CDK5R2, NOVA1, LRRTM1, ZNF468, ITPRID2, ENOSF1, ANKRD13A, IVNS1ABP, MXRA7, SLC60A2, SCGB3A1, UNK, RIPPLY2,
TDH, EYA3, TEAD2, CACNB4, MIR9-1HG, TAFA4, SLC6A11, IP6K3, TDRKH, PNPT1, UNC45A, CECR2, RUFY3, TMEM59, SDHAF3, PACRG, MUC3A, BRCA1, TMEM14B, RCOR1, DMXL1, CCK, ARID1A, KRTAP4-6, CRCP,
KPNA4, TRIML1, HIBCH, DDX49, SKOR1, RNF157, MEGF11, RPS16, INAVA, OTOP2, GLB1, ZNF317, MROH8, PRND, TCF24, SIGMAR1, PIANP, ZNF580, PTPRM, DHRS2, NR2F6, PCDHA11, MMP15, CBX1, YLPM1,
ZNF415, FUCA2, SPAG9, PSMA4, FGFBP2, SHH, KIF26B, IMP3, CDK2AP2, USP13, C10orf105, NUP160, MAMDC2, MOCS1, CD74, CD226, ZNF646, ASMTL, CHST12, TFDP3, ENDOD1, EXTL2, MCCC2, TSHZ2, SERPINA5,
GCAT, ZNF875, SLC26A8, CABCOCO1, NARF, NPW, LACTB2, PANX1, PROZ, PPP1R9A, CDCA4, ARK2C, NOL4, SHCBP1, GIP, NUCKS1, RFC3, RASAL3, LSM8, ZNF829, DDX43, ACMSD, TMEM231, RPL7, OASL,
PIMREG, SAMD8, LCP2, BRF2, ANGPTL1, TUBGCP2, C1orf56, RWDD1, COL1A2, KDM8, PRKAG2, MACIR, PARVG, ATF1, PPEF1, TAPBP, STRIP1, CENPV, FKBP10, ABHD11, SHCBP1L, AVPR2, MIIP, RGS2, ZNF24,
MIOX, MYH10, GPATCH2, LYRM9, KCTD17, SERPINA1, FFAR1, HOXC8, LRP5L, GFOD2, PEX11A, MAP7D2, CCNG2, GRIP2, SETBP1, FGL2, TRBV7-2, GOLT1B, STARD10, MLLT3, HMGCL, TIAL1, FGF6, PRPF40A, RERGL,
RASD1, SLC39A9, ZDHHC4, PAX8, CFI, PITPNA, LRRC74B, DCLRE1C, CACNB2, MTSS1, USP15, UBE2M, KRT75, SNX10, ECD, FIP1L1, PLAA, MLLT6, GAB3, DISP3, GNL1, SS18, MSH5, TMEM185A, UBTD1,
TBC1D13, ZNF639, ATP13A2, CHN1, CASK, MRPL50, STAMBP, PCDHGB1, QTRT2, SHQ1, TBX10, GHRHR, TMEM200A, KLK11, POTEC, NOMO1, DDX4, SEC22C, TMEM52B, ALDH2, FOXF1, CIB2, BRD1, NKX6-3, RNASEK,
ARSI, HLA-G, PGLS, CACNA1A, CCDC74B, HOXB2, OXT, USP11, FZD7, CHAD, INKA1, TEX22, ZBTB21, IFNL3, B3GAT2, TSBP1, WFDC1, MBTPS1, SCARF2, PPAN, WASF3, GATA5, SMARCC2, ADAP1, HMX3,
GNRH2, ERI1, TRIOBP, GBA2, TRIM54, SEZ6L2, DOK2, UNC80, FOSB, HCK, GBP5, EPG5, BBS12, FLNA, PPP4C, POLR1G, SIGLEC1, IGLV3-9, COL18A1, KAT6B, KLK3, CCDC149, IGLV1-36, MTFMT, IFT57,
RTKN, MAGT1, LDB1, SCP2, DDX19B, SEMA7A, PLAC8, LDB3, USP42, NDUFV1, SUCLG1, NME3, PAGE1, MTRNR2L8, SYCE1L, SNRPA1, NAGPA, GATAD1, CD163, RNF17, WDR53, NUTF2, HAPSTR1, SEPHS2, TRMT9B,
ERP27, TPBGL, SLC37A3, ANKRD23, CLIC4, ARMCX1, SLC22A1, CCDC160, FAM124A, OSR2, SLC11A1, TTC38, AZU1, CT62, CR2, PBX4, ZMYND19, CYCS, RNF10, EXOC3L1, RCBTB1, UBA52, UBE2D4, NKX2-2, DPEP1,
RPRD1A, SLC39A4, IKZF5, PRKAA1, EMC9, NAGA, TEKT1, RFC4, CCR9, ITGA8, SNX17, TUBA1C, GET4, RELA, CHST9, GALP, NADK2, CFAP52, SLC19A2, PC, SQOR, IGFBP6, SPATA6L, DNAJC4, ASPN,
CHST1, COL23A1, GALNS, SSR2, MDN1, CDC25C, SPCS3, AOC3, CTRL, CALCR, MYL9, CWF19L1, SLC29A3, MDFI, EEA1, NR2E1, SCYL3, BLOC1S1, ZNF682, CLK2, FNBP4, AKTIP, TRBV30, PRR29, ABLIM1,
CDK9, IGLC2, PDE4D, CHRNA6, ABHD13, UBL5, SNX15, MTA3, ABI1, RER1, PLEKHA6, MLF2, THAP8, ADGRB2, ZFP37, KIF1B, KIR2DL4, ABCA13, TMEM201, ASB14, PRPF6, ATP5ME, TMEM63C, NUDT16L1, ZC4H2,
GNAT2, MCMDC2, CCDC174, CCNB1IP1, CPA1, KCNK10, PREX2, ABCB8, RPGR, GLT8D1, CTTNBP2, RSF1, CDIN1, LIN28B, DCBLD1, AMZ2, DEFB136, C3orf49, MN1, SDCBP, SLC22A5, TYW5, QTGAL, RABIF, POLR2D,
ROM1, ARPP19, KRTAP4-5, PIEZO2, S100A2, SLC16A8, CX3CL1, PELI3, DNAH17, HIP1, ADPRHL1, CDKN2AIP, TOMM20L, SLC20A1, FAM167A, PYY, MYBPHL, TMT1B, GMEB2, MTFR1, NXNL2, SIK3, PRPS1L1, INPPL1, PHYKPL,
ZNF729, NT5DC4, TRDC, PSMD11, EID2B, NSL1, ELK1, AKAIN1, NT5DC1, BTN3A2, PM20D1, ALKBH2, NACC2, HSD17B11, MBD6, FMN1, VARS1, PAPSS2, GPR75, KCTD8, HOXB3, TNS1, HSBP1L1, POM121, INSL3,
INTS4, BTAF1, FKBP1A, PPL, SMARCB1, IHH, ZNF622, JUND, ZNF784, MRPL11, WIPI2, SIRT1, ZNF624, OPRD1, CCM2, RBP2, PABPN1L, BCL2L15, NES, YBX3, KRAS, IKBIP, KRABD5, TRMT112, STEAP3,
FABP3, PHRF1, PHC3, SEC23IP, CCDC85A, CLOCK, FAHD1, CACHD1, CATSPERH, MRPL10, CHURC1-FNTB, RFX6, SPRR2D, FOXK1, SEMA6D, ATG101, ATAD2, MAPRE3, BDKRB2, HDAC4, SPRY3, SLAIN1, RMC1, C2orf78, PAGE4,
PTGDR, ZRANB1, PALLD, ECE1, MYL12A, USP36, TUT4, DNMT3B, C19orf25, ESCO1, ZFHX2, PLAAT3, ADAM9, LRR1, CD9, PLB1, CSF1R, DBR1, CCDC102B, SPTY2D1, CACNA1D, CYP4F11, AANAT, IDE, RTL5,
RHOF, ZNF200, IL33R, PLEKHS1, PCGF6, ZHX1, LRRC40, ZNF333, FCHSD2, BMPR1B, SHISA2, PDIA4, PDLIM2, EGFL7, CCDC188, TGFBR2, STT3A, PSMD6, RPH3A, DDX1, ALOX12, HESX1, TAT, LARS1, C22orf31,
KDM5C, HOXC11, PHLDB2, FCSK, WDR31, BUD23, CNIH1, ANKRD18A, C8orf74, ZNF585B, ACO1, TOX2, SCN9A, C14orf39, GOLPH3L, SELENOV, KLF8, H2BC3, TUBA4B, RETSAT, TMEM234, TPGS1, NKX6-1, CYS1, CLEC14A,
ARF3, MTSS2, MAP4K3, RTRAF, PAIP1, DIMT1, CDH16, CCNT2, TUBGCP5, CRIPAK, DDIT4, CELF2, DCAF6, GRID2IP, NCOA3, FUT9, SLK, TMEM54, MRE11, ACOX1, RPS28, TMEM50A, RRM1, RHOG, FAAP24,
DNAJC3, CMKLR1, NPRL3, TH, KRTAP4-12, PRAMEF20, ZNF705EP, SLC34A1, PDXP, TRIM65, DNAH14, SFTPA1, ITPKB, SMIM14, TAF4, RNF31, CALR3, SNX22, ZDHHC22, DUSP28, SEPTIN4, IPO13, TBC1D1, OCM, FAM133B,
CASP1, ADARB2, SREBF2, BEND3, CDS2, SKP2, BPIFA3, CPNE5, COX7A1, MLYCD, SLC49A4, MEF2A, MATN2, HIVEP3, HPD, CCDC112, TRIML2, BST1, ZNF316, SAXO4, CLEC2L, RNF115, SMPD3, CROCC2, PTTG1,
PTPN12, CGNL1, MAP3K11, PEX11G, CISH, RAB33B, INMT-MINDY4, DBT, ZCCHC3, RBPMS2, KRTDAP, MEF2D, TEX54, FHIP1A, TMUB2, GZF1, CCDC136, RGS19, SORT1, IGLV9-49, NOP53, TXN2, PIP, CENPB, HOXC12,
AIFM2, PCDH9, GALNTL6, NIN, REXO4, CNMD, COMMD4, TOP1MT, BRD9, TAS2R5, GSTM1, HDAC9, MTMR7, SERPINI1, PRKCSH, TBX5, HDAC5, PTTG1IP, HDAC1, APCDD1L, CFAP276, CCZ1B, PSMD8, STMN3, SYNGAP1,
CLPP, ATP5F1D, OCLN, USP12, NDUFB4, ABI3, ODR4, WDR81, ZHX1-C8orf76, SEC61B, KASH5, BEGAIN, ZNF10, TUBA1B, ARSD, CSMD2, C8orf44, RBM10, ZMPSTE24, POLR2H, CNPY3, SLC1A7, ARHGAP25, FBXO27, PEA15,
TBC1D31, C2orf81, FXYD1, URGCP, ESPNL, KLHDC4, TCEAL8, HLA-DRA, POP7, KCNH4, S1PR4, ARMC5, PANK2, PBRM1, SLC25A1, BEST4, C9, TXNDC17, ABLIM3, TIPARP, GAL3ST2, STYXL1, RAB3GAP1, SUV39H2, EDEM1,
TMPRSS9, DYNC1LI1, AKAP3, ANKRD6, PRTG, RBMS3, IRX1, CHLSN, PSENEN, CORO1C, TGFBR3L, SLC7A8, DTD2, GLDN, CPN1, MARK2, HYAL3, PWP1, COA1, INSM1, ZNF254, MSRB2, DOK6, HTT, RPP38,
ZNF551, HABP4, ZNF235, BMPR1A, CUX2, LONRF2, ADGRD1, GSAP, RWDD2B, IGLV4-69, SHMT2, TMCO6, RPL13A, PLCXD1, SRGAP3, SLCO1A2, C2orf92, PTRH2, PRRC2C, EHMT1, PHKB, VSTM4, MAB21L1, OGFR, HAP1,
CFAP298-TCP10L, KCNMB1, ZNF804B, VEZF1, TUBB6, TAB1, CGB2, CRBN, COX7A2L, C1QL3, RUVBL1, LILRB4, MAGIX, PPIF, PPP1R42, LBHD2, MAPK7, TNFSF13B, ZNF597, TBXT, RNASEK-C17orf49, DNAI3, MDC1, L3MBTL2, CALD1,
HOXA7, TOR1B, MAL, PPP1CA, MPHOSPH8, SERPINB1, SIX1, TRNP1, PRRX2, CEP120, THAP12, JMJD8, DLK2, MTCH2, RHOT1, SEC24C, RASA1, ELMO2, SAAL1, DHDH, SRPX2, TBC1D3H, SEC24B, TNKS, MTARC2,
INTS6L, PLA2G15, TENT5A, CENPW, NRIP3, ITM2B, RPL3, HES7, GALNT12, KCNAB2, ASB7, PAAF1, EGR3, GABRP, PAFAH1B3, KCNH3, RFXANK, SF3A1, ZNRD2, PDCL3, ETFB, PKMYT1, CDC23, ART3, BPIFB2,
SMARCAD1, STX18, HS6ST2, SEC61A2, USP16, SMIM10, PRKAR2A, KCTD6, CTSS, RARRES2, JADE3, ISCA1, MRPL13, TRIM39, WDR6, RHPN2, ITPR1, MTF1, ZNF428, NYAP1, TMEM237, SLC67A1-AS, CLDN18, AP2A2, ALDOB,
NDUFC1, RNF183, TIMM22, ZNF138, TJP1, DRAP1, AVPI1, GPRC5A, CCDC138, UBA1, AAMDC, PPM1L, BAD, WNT9B, TNC, ZNF490, DLGAP2, SDCBP2, ARHGEF38, PDCD2, MAGEA4, SP5, RRAS, NYAP2, PTPRJ,
RARA, NINJ1, RAB11FIP1, USP39, MAFG, TBKBP1, INPP5A, CDH24, PCDHA10, RIIAD1, MRPL9, PMM1, THEM6, FSCN3, TEX48, CLDN9, ADGRF2P, CDC42EP1, PHB1, AK4, EIF2B2, CBX6, BEX5, GABARAPL1, CENPT,
SGCE, CPNE9, EHF, SCIMP, UQCR10, SPOCK1, PNPLA4, XAGE5, UBXN4, SRP14, SH3KBP1, OXER1, MATN3, HOXB1, YWHAZ, SPPL2A, MTX3, CGGBP1, DOP1B, SLC41A1, CTPS2, FAM3D, POPDC3, CISD2, TESK2,
SLC48A1, OTUD6B, SALL2, PAGE3, KCNG1, CIROZ, TEN1, PPP1R13B, P2RY8, TUBA8, ARHGAP40, ARHGAP39, SESN2, CDC42EP4, KIF18B, ATP2A3, EHD3, FOXP3, NPAS2, FBXL20, AGTPBP1, CPOX, DIAPH2, SND1, GPR78,
GBE1, CYP4V2, SNRNP200, NUSAP1, PCID2, CIAO3, CDC20, LRRC59, TMEM243, CLEC1A, EN2, ARFRP1, TRMT5, ZNF233, ABCB10, RASSF4, TBC1D25, HMOX2, PTPRT, COMMD2, H1-0, QRFPR, PKDCC, LBH, PTPRB,
PHOSPHO1, APEX2, ZKSCAN1, TMEM14C, TLCD1, FLI1, C20orf204, CHRNB2, CRAT, OR12D3, LSM3, KRTCAP2, SPG21, SFN, DIS3L, RASSF10, ZNF331, FLVCR1, NIPSNAP3B, SEC11C, ATP13A1, TRPM4, TSEN15, PPP1R3F, GABRB1,
RAD51AP2, C19orf47, TRRAP, AOC1, HOMER3, GFM1, ZNF25, SLC9C1, GOLGA8A, CCDC33, SYNDIG1, PEX5, MYPOP, PLEKHH1, MADD, LBR, FFAR4, FTMT, MRAS, TM6SF1, TEX30, MPC1L, OMP, RNF224, ZNF234,
FRMPD1, DHX15, CNBP, RTL9, ISL1, SNX12, DCUN1D4, PKN2, SUV39H1, SIMC1, ERMARD, WFDC8, KDF1, TCERG1, TIMM23, TIMM8A, FAM180B, GNGT1, SNRPB2, PAQR8, REM1, TCEANC2, GGA2, ELSPBP1, GTF3C1,
ANXA11, SMIM10L1, RIC8A, KMT2E, CD47, DGKE, PASK, EIF3B, ZKSCAN5, KDM4C, MEPCE, B3GALT5, IPPK, ZNF716, ZNF658, POU6F1, CC2D1B, HLCS, USH1G, GGNBP2, ITIH2, MYMK, PABPC1L, LHX6, FSTL1,
CDX1, HCFC1, ABCF2, MTIF3, NUDT15, FOXR1, XPO1, PPP1R3E, SKA2, CDK19, POLR3B, ETAA1, TPRG1L, SH2D7, BLVRA, PIF1, IGKV6D-41, FREY1, MAG, TMEM255A, OLFM1, METTL26, KCNK4, ENPP3, RAB36,
SWAP70, DIPK1A, HEXIM1, PSG8, NUF2, ST8SIA6, COXFA4L2, RIC3, RPL28, CCDC91, CDS1, CCDC69, TTI1, RFC2, PDE6A, TMEM179, TNNT3, RPS27L, SNAI1, BICD2, WTAP, LBX2, CWC25, ZNF521, DHCR24,
TEX28, MAOB, XTBD1, SARDH, HSPE1, ZNF560, NTF3, C6orf141, NEXN, SLC29A4, LSM14A, GAB1, GTPBP4, PYHIN1, RNASET2, CP, SEMA4A, GHRL, CCDC178, ANKHD1, MDP1, RNF217, SEMA3D, SH2D3A, ZNF296,
TAF1A, LIFR, ZNF257, REDIC1, TCF23, CALHM1, NTMT1, GRM1, ZFYVE19, WNT4, FKBP14, GSTO1, IGLV3-12, CD1D, TRAV7, MAPKAPK2, KRT10-AS1, TTC6, GNPNAT1, CDC14B, CEACAM19, ATOH8, SSC4D, PSMF1, POLE3,
RGL2, SAFB, ZFP82, ARRDC2, ADIRF, H2AC18, NOM1, TDRD12, NTN4, SPTB, VIM, F2R, C10orf53, OCA2, NINJ2, THAP1, FUNDC1, TRPC5, HABP2, GATA2, PERM1, SLC25A3, CEP290, TTC21A, ZFP3,
ALYREF, NAA20, ADAP2, TMEM190, ZBED8L, GALNT11, TBCA, CYP2R1, SLC22A6, TRIAP1, MTNAP1, PRMT8, ITGBL1, SRGAP1, ZFTA, TM7SF3, CYP2J2, STEEP1, ZDHHC5, IFT122, MED7, MAPK1, MAPK12, WDR26, TAL2,
TSPAN2, ARHGAP10, CMTM8, SPMIP9, IGLJ5, SIX2, UBE2D2, BCAS4, USP25, YIPF3, PAK1, RAD1, ZIC2, RPL29, LMAN2L, HSPA12B, IP6K2, TTC39B, CORIN, PAFAH1B1, LEFTY1, FSIP1, MEST, BCL3, ZNF563,
SMUG1, STIM1, ACAD8, RNPEPL1, CD59, PUS10, LCN8, CIBAR1, PLA2G3, ZNF564, LPO, PGAP4, RAD23A, NBPF14, HUS1, CLINT1, SHROOM1, ENO1, PCNX2, LURAP1, DTNA, GTF2I, PRSS8, ENPP7, COL11A2,
IFIT3, B4GALNT2, ERVV-2, AGAP1, LRRC41, ZNF224, TDRP, GBF1, CTSF, C8orf58, DDX60, CFAP90, DPYD, KRT9, LSM10, MACROD2, PDE5A, AHSA1, MYL5, MACF1, EFNA4, HNF4G, USE1, FEM1B, THAP4,
POLD4, SCARB1, PSMA1, PPP1R2B, POLR3H, TLR5, SLC23A1, SLC2A7, PPP5C, MRPL16, PNRC1, PLCB2, SEMA3G, L3HYPDH, ATG5, ZNF799, SERPINA7, LIG1, EIF4G1, ARL6IP1, CALML3, APBB3, SMC5, MINPP1, TSEN34,
PLEKHG3, NOPCHAP1, HSD17B8, PTK6, CITED2, RGS10, ZNF713, SHISAL2B, RAX2, ETNPPL, ECRG4, ST7, TRBJ2-3, RALA, NEU1, PLCL1, CHERP, ZNF324B, OCEL1, TRAPPC5, EBNA1BP2, CLDND1, FAM43A, C6orf52, FBRSL1,
AGO3, CIT, DNA2, ZNF732, MYOC, POM121L2, UBQLN2, TMPRSS11E, PSORS1C2, TNFRSF1B, RPL34, TLE2, MCMBP, ZNF140, ABCB6, ZNRF4, ABI3BP, VAV3, TBP, NFXL1, PEBP1, KIF5C, TRIP12, ELOC, FKRP,
MT1X, FHL2, ALDH5A1, CSRP2, DCN, WFDC5, CDKN2D, PLOD2, WDR36, KCNJ2, CCDC97, ZNF384, OSBP, ZNF446, MRPL4, CCDC144NL, DOCK6, RIPK4, DNAJC22, ZCCHC13, ZNF619, BACE2, AKR1A1, SLTM, GRB10,
MROH5, PCMTD2, BCAR3, RSRP1, TMLHE, CARMIL1, BCL9, CCM2L, PPARGC1A, MYOZ3, TTC9B, ZFP1, CLPB, NUDCD3, ACO2, SPIN2B, MRI1, SNX19, CDK12, BRD7, RIMOC1, SFRP2, ZNF286A, GOT1, EFL1,
OSCP1, MEIKIN, CCDC92, OS9, CBX3, FAP, SETD2, B3GALNT2, NTRK2, P2RX5, BCL7A, DOLPP1, SPAG5, ZNF214, C2CD3, LRRC58, TIPE3, PYCR2, RNF187, CLTB, ZBTB44, ANXA6, ANKZF1, HMGB4, MAP3K14,
CCDC125, NADK, UPRT, CFAP47, CENATAC, RIPK1, TSLP, PAGE2, TRIR, PIGU, SPATS2L, MYO9B, SGMS2, ACYP2, BBS9, PIP4K2A, PDS5B, NAF1, JKAMP, CES1, PLCL2, CDC14A, FGF22, ALPG, CCDC50,
SLC25A37, CARMIL3, PTPN20, UVRAG, ANP32B, PLEKHG2, RIF1, LUZP2, TSHZ1, PCDH7, ARSB, GIPR, STYXL2, XAGE3, USP27X, SPAG16, AFAP1, MTRNR2L4, NXT2, CPA5, ATP6V1C1, DDOST, SNX1, CSNK1G3, DYRK4,
PWWP3B, ZIK1, FBXO33, CALHM3, CPTP, FBXL8, CEP85L, UBXN11, TRAV13-2, PRR13, MYH7B, CAMK2N1, ZCCHC9, ARPIN, NGDN, PLK3, LRRC15, SPACA7, GATD3B, MBNL3, BTBD8, ERFE, EPGN, ZNF599, ZNF774,
CRYBB1, GAR1, RAB8B, ADGRL2, UPP2, TRDJ1, BCL10, CYLD, CNOT2, BAG4, DOCK3, DDX47, SBNO2, CDH17, CRYBG2, RCVRN, SLC52A1, CBLN1, CCBE1, CCDC181, C5orf46, MRPL3, KSR1, IL7, MMS19,
KAZALD1, ATG10, CDC42SE1, GJB6, TECPR2, RHEBL1, ZNF432, ABHD17A, URGCP-MRPS24, SLC45A2, TSPAN17, GBX1, TMEM164, ZNF80, KRT32, LACC1, NOTUM, CCDC90B, FBN3, RILPL1, MALT1, PDCD1LG2, KCND1, PPP3R1, GTF2F2,
FAM174A, TRIM14, NOSIP, XPNPEP1, PARM1, CSRNP1, ATRNL1, PRSS53, MORF4L2, CABP2, DCUN1D5, MAP1LC3B2, SLCO2A1, ZNF627, FH, IL9R, CNTNAP3B, GADL1, ZNF66, ZNF449, IARS1, BEST1, ALG14, TFE3, DIAPH1,
GULP1, HSPA6, RPL17-C18orf32, SDF2, BIN3, E4F1, SNX9, PDZRN3, CLCN7, ENPP2, NDRG2, ELK3, STK3, SOHLH2, RRAGD, ACE, MARCKSL1, NSUN3, ESPN, CARHSP1, BRD3, TNFRSF8, ANTKMT, TIGD3, TCEA3,
HIVEP1, HSPB6, ARMC7, IL3, RIPPLY3, BMP8A, GOSR2, ADRA2C, NCR2, TMEM80, UBXN2A, CYP26C1, REV1, FAM229A, PTPN14, MALL, XIRP1, OR51F1, TRBV7-7, BPIFB1, PPP2R1A, IBTK, LHX1, TP53BP1, ERO1B,
LDLRAD3, ELAPOR1, PLA2G4E, EEF2, PITX1, FMNL3, SDC4, TMEM91, ADGRF5, ARHGAP24, PPM1K, SHISA8, NCBP3, CFAP95, TEX35, SCARA5, ZNRF1, ZNF69, NDC1, SNAP23, ATP5F1EP2, CACNG1, SYCN, PCSK9, SETD4,
PICK1, SLC37A2, PKP4, ACTR10, ASCL1, BEND7, VAPA, NFAT5, TDRD5, ASXL1, TUBA3D, NECAB3, MID1, RNPS1, ZDHHC17, CD96, LRRC10, GATAD2B, PTPRK, SLC35G1, TMX1, NAT16, DENND3, RDH12, NCF2,
LYSMD1, DPYSL2, MIGA1, KLHL33, ZFYVE9, SPPL3, BCL2L13, DNAJC2, IL12RB2, GINS1, IL1RAPL2, POLDIP2, TVP23A, RIN1, PRELP, SEMA3C, SBSN, TMEM168, HLX, EVX1, FHOD3, COPB1, RMDN1, SORCS2, PPP1R3B,
KCNK13, CCDC102A, HLA-DQA1, LYPLA1, SARS1, DHX33, ADM2, UBXN10, PRSS51, PRKAR1A, KLK1, FAM221A, MLST8, SIPA1L2, CTSD, MYO9A, MRPL37, NAP1L3, ABCB4, PARP12, SLC25A41, HNRNPA3, SRF, IRF1, SHISAL1,
JPH4, NF2, ZNF154, RABGGTA, PDCD6IP, PTPRO, PINLYP, PRNT, EMX1, NDUFS8, TAL1, DNAJC21, RPIA, KCTD10, ELAVL4, STING1, ANO1, CDK5, DUS1L, FAM43B, FERMT3, B4GALT7, ITPA, ADAMTS19, SYT11,
SLC22A17, STK11, INSYN2A, CFAP97D2, C18orf63, NBR1, ANKK1, PTPN3, LHX3, CHKB-CPT1B, SH2D4B, UTP14A, ECHDC2, COL24A1, HIGD2B, FCF1, CXCL2, KRT24, TOGARAM1, C3orf80, SCO2, TIMP3, KLHL32, LAMC3, MSH2,
PRRT1, FBXO44, ANXA7, GCNT2, EXOSC6, MEDAG, SBF2, SEC13, LRRC9, IKZF1, CIMAP2, PCK1, TNFRSF14, GLRA1, FXR1, RALB, AXIN2, TAF5, SEMA4C, RPL10L, BNC2, RPS26, ZNF263, CES4A, CHCHD7,
TBPL2, COL28A1, LRRC36, HAVCR2, SPATA33, TRIM64, WWTR1, PGAM2, SLC22A16, CCDC34, ATP6V1E2, NDUFB10, BNIP3, RPS19, IGLV5-45, SULT1A1, GMNC, STK25, FNDC10, TECPR1, FIS1, MOS, FBXO42, FOXA1, ADGRG6,
ZNF618, ZBED2, HARBI1, CHRNB4, XPC, INTS2, IL36RN, ZNF146, UNC79, MCTS1, CCNQ, TMEM41A, SLCO2B1, TLR1, DYRK1B, GGCT, GLUD1, SUSD4, IFT38, PTK2B, DOCK8-AS1, DNAJB14, LETM2, EEIG2, ZDHHC11B,
ESR1, SELENOK, SMIM26, GPAT3, SLC35G2, INSYN2B, SNED1, SLC16A1, MAP3K15, ZNF385D, ARAP3, KCTD20, INMT, LYSMD3, MED23, C2orf76, RUBCNL, RPLP1, FHIT, GRIK3, SGSM1, PPM1H, HIP1R, AKAP7, HLA-DQA2,
MFN2, NAT1, C3orf86P, FAM219A, YBEY, NXF1, FOXQ1, CCSER2, MED29, IGLV11-55, PRKCG, QPCTL, TMEM181, HRH3, WASHC5, STRADB, EPS8L3, SMIM24, TRAF3IP2, NOP14, RS1, DUOXA2, ITPR3, MMP3, DLST,
VDAC3, CCDC22, REN, CD164L2, SDCCAG8, SHROOM2, NOB1, EMD, CNNM3, ZNF735, ZNF621, KBTBD6, POLH, ABCA1, DCP1B, PSMA3, VAV1, KLHL4, CCDC180, C1orf146, ADARB1, SPINDOC, ZPBP, NFYA, TSPAN7,
USF3, CAMK2B, ID2, ACSL5, BDKRB1, FOXP4, OR4S1, CFAP184, TNNI3, ULK1, FIGN, ASB15, PLD2, C11orf97, PODNL1, RELL1, SUFU, ZCCHC17, BNIPL, MBNL1, RAPGEF6, SCMH1, OCIAD1, PRLH, PLEKHA3,
TMEM266, LGMN, FNIP1, SLCO4A1, CDC42BPG, KRTAP17-1, ISL2, UBE2Q1, SSBP4, CAMKV, DTNBP1, KNTC1, IL5, GFRA1, TP73, ZKSCAN3, HMBOX1, TFB1M, CEP78, PCDHA3, CXCL14, NIFK, MMP24, C6orf120, KCNJ10,
ZNF726, TYRO3, NR6A1, ZNF354B, IPO8, IK, NECAP2, PGAP3, CATSPER3, DHX30, TSPAN5, EDN3, LZTR1, UBE2T, VPS37C, RPAP1, PCDH17, OSBPL8, FHIP1B, FPGS, SACK1A, BRCC3, ZNF845, CFAP91, SLC8A2,
RNMT, SEPTIN5, RPL19, DDX51, KLF14, EBAG9, MGST3, TMEM161B, LACTBL1, AMIGO2, TRBV5-7, RPAIN, CEMIP, PFKFB2, INO80E, PLSCR3, COMMD5, DCPH1, PALS1, RAD54L2, GPM6B, ING5, BORCS6, SF3B5, GPR137B,
TMEM238, GEMIN2, SOWAHA, RFPL2, SEMA4B, BIRC7, EEF1AKMT3, MATR3, CPQ, LZTS2, LLGL2, AKR1B1, KLHL29, PARP6, RPL7A, NRSN1, MICAL3, COX14, CXCL17, CCDC141, HACD2, CZIB, LRRC28, INAFM1, ST6GALNAC2,
SLIRP, NCAM1, DCSTAMP, PTP4A1, WFIKKN2, PLXND1, KLF1, NRBF2, B4GALNT1, RPLP2, GPR148, PRMT5, SOX11, TMEM235, TLR6, CRIP1, IRX5, RPL39, BORCS8, GDF10, FANCI, CHST6, SLC39A8, TMEM179B, SIPA1,
NAALADL1, GPR135, CDH10, PMFBP1, DPM1, RRAD, CYP24A1, CATSPER2, VWA8, DNAJB2, TTC31, NRSN2, NR1I2, PARN, TCF7L2, PUSL1, ZNF738, GNAS, TMC7, ASRGL1, TMEM64, POM121C, MAPKAPK5, CPT2, PDIA6,
GPR156, NFIA, EIF1, GRIA2, SLC27A4, RUMY2, NAA38, CHMP2B, ANO8, YPEL5, PRSS23, CYB5R1, OLFM3, TWIST1, EXPH5, DNAJC30, NUP37, CCDC8, OLFML2B, IGFL1, FBXO21, SIDT1, ACP3, TRBV14, RPS5,
PAFAH2, GFM2, AZI2, STK17B, RBX1, ZBTB32, CCDC71, MERTK, RAB5IF, IZUMO1, FGF9, SIGLEC15, GTF2A1, PARP9, CTSB, MED14, MAGEE1, PRDX5, NFIX, RPS6, RAPH1, AJAP1, MCM3AP, DYNC2H1, ANAPC7,
TMEM161A, KIF4A, RAPGEF1, RTN4IP1, PTPRG, PRKAA2, ESYT1, IQSEC3, COX6A1, CCER2, ANAPC4, ZNF493, ATG14, SOX7, DCAF5, RAB37, POU3F2, MMD2, ZNF34, HOXB5, IL21R, SPON1, ATOSB, HIC1, HYLS1,
FCRL6, F2, FAM229B, SRRM4, POMT2, PRKAR2B, SCML4, ELAC1, PRICKLE4, TUBA4A, CEP152, EXOSC8, TOMM40, TUBB2A, STX7, KIF1C, CREB1, ITLN1, UQCRB, GANAB, PSPN, BECN1, TCF3, HFE, PHF24,
DNAJA4, CCP110, CORT, SRSF7, ISM2, AUH, ATAD1, IGFBP7, CTSW, RABEP2, CAGE1, PPP6C, CEP170B, ANKRD13C-DT, NT5C3A, COL15A1, GPD1L, AARSD1, RALY, REX1BD, NHS, NDUFA6, EFTUD2, B4GALT3, ZBTB7B,
AAMP, NUP205, GTF2F1, AP2M1, KIAA1217, TMEM67, ADAMTS4, NRDE2, GNG4, ARL6, ACVR1B, FCGRT, EVL, XPO7, CETN2, DCLRE1B, OR10H1, RBFOX3, PSMB1, CC2D1A, FAM222A, ATP6V1G2, TMEM253, C19orf12, HSD11B1L,
RUSC2, DSP, MPV17L, VDAC2, TMEM156, KIAA0319, MARS1, MTMR4, GABRG1, CLTC, IL23R, ZNF554, DRC5, SPACA9, SART3, PPM1A, BTK, ASAP3, BYSL, KAZN, PCOLCE, PPID, FOXL3, THUMPD1, CTRB1

Transcription factor: TRPS1 (transcriptional repressor GATA binding 1)
